Organism: Homo sapiens
Source: miEAA, miRTarBase mature

microRNAs (2):
- hsa-miR-124-3p
- hsa-miR-375-3p

microRNA set: APPL2
